Organism: Drosophila melanogaster
Source: FlyEnrichr library GO Biological Process 2018
Set type: genes annotated to a Gene Ontology biological process

Genes (17):
Arp2 C1GalTA CaMKII cpa cpb DAAM dia ena Galphaf Lar N Rho1 SCAR ssh Tm1 tsr twf

Set: regulation of plasma membrane bounded cell projection assembly (GO:0120032)
